POLR3K
Homo sapiens, Harmonizome dataset Pathway Commons Protein-Protein Interactions

polymerase (RNA) III (DNA directed) polypeptide K, 12.3 kDa. This gene encodes a small essential subunit of RNA polymerase III, the polymerase responsible for synthesizing transfer and small ribosomal RNAs in eukaryotes. The carboxy-terminal domain of this subunit shares a high degree of sequence similarity to the carboxy-terminal domain of an RNA polymerase II elongation factor. This similarity in sequence is supported by functional studies showing that this subunit is required for proper pausing and termination during transcription. Pseudogenes of this gene are found on chromosomes 13 and 17.[provided by RefSeq, Jul 2010] (NCBI Entrez Gene Database, 51728)

Link: http://www.ncbi.nlm.nih.gov/gene/51728
Set type: interacting protein
Association: protein-protein associations from low-throughput or high-throughput protein-protein interaction data
Measurement: association by data aggregation

Genes (11):
- E2F1 (E2F transcription factor 1)
- MAX (MYC associated transcriptional regulator X)
- MYC (MYC proto-oncogene, bHLH transcription factor)
- NFIA (nuclear factor I A)
- NFIB (nuclear factor I B)
- NFIC (nuclear factor I C)
- NFIX (nuclear factor I X)
- NRF1 (nuclear respiratory factor 1)
- POLR3D (RNA polymerase III subunit D)
- SSB (small RNA binding exonuclease protection factor La)
- TAF1 (TATA-box binding protein associated factor 1)
